GO term: peptidase complex
Species: Pseudomonas aeruginosa PAO1
Database: Gene Ontology annotations
Description: A protein complex which is capable of peptidase activity.
Identifier: GO:1905368
Synonyms: protease complex
Parent terms: is a catalytic complex
Child terms with annotated genes: endopeptidase complex (4)
Aspect: cellular component
Evidence codes: IBA biological aspect of ancestor

Genes annotated directly (1):
- pmbA (PmbA protein): part of, IBA

Further genes annotated to more specific terms (4):
hslU, hslV, PA1733, clpX
